cellular response to peptide hormone stimulus
Xenopus tropicalis, Gene Ontology annotations

Any process that results in a change in state or activity of a cell (in terms of movement, secretion, enzyme production, gene expression, etc.) as a result of a peptide hormone stimulus. A peptide hormone is any of a class of peptides that are secreted into the blood stream and have endocrine functions in living animals.

Identifier: GO:0071375
Synonyms: cellular response to polypeptide hormone stimulus
Parent terms: is a cellular response to hormone stimulus; is a response to peptide hormone; is a cellular response to nitrogen compound; is a cellular response to oxygen-containing compound
Child terms with annotated genes: cellular response to insulin stimulus (42); cellular response to corticotropin-releasing hormone stimulus (5); cellular response to growth hormone stimulus (9); cellular response to angiotensin (2)
Aspect: biological process
Evidence codes: IBA biological aspect of ancestor

Genes annotated directly: involved in, IBA (9):
cyp27a1, cyp27c1, cyp27a1.3, il17d, LOC116407844, LOC101731070, cyp11a1, cyp24a1, LOC100496967

Further genes annotated to more specific terms (58):
- agt (angiotensinogen)
- agtrap (angiotensin 2 receptor associated protein)
- appl1 (adaptor protein, phosphotyrosine interacting with PH domain and leucine zipper 1)
- bcar3 (BCAR3, NSP family adaptor protein)
- bglap (bone gamma-carboxyglutamate protein)
- c2cd5 (C2 calcium-dependent domain containing 5)
- cav2 (caveolin 2)
- dennd4c (DENN domain containing 4C)
- foxc2 (forkhead box C2)
- foxo1 (forkhead box O1)
- gh2 (growth hormone 2)
- grb10 (growth factor receptor bound protein 10)
- grb14 (growth factor receptor bound protein 14)
- grb2 (growth factor receptor bound protein 2)
- gsk3a (glycogen synthase kinase 3 alpha)
- gsk3b (glycogen synthase kinase 3 beta)
- igf1r (insulin like growth factor 1 receptor)
- insig1 (insulin induced gene 1)
- insig2 (insulin induced gene 2)
- insr (insulin receptor)
- insrr (insulin receptor related receptor)
- irs1 (insulin receptor substrate 1)
- irs2 (insulin receptor substrate 2)
- irs4 (insulin receptor substrate 4)
- jak1 (Janus kinase 1 (a protein tyrosine kinase))
- jak2 (Janus kinase 2 (a protein tyrosine kinase))
- jak3 (Janus kinase 3 (a protein tyrosine kinase, leukocyte))
- LOC100498409
- lpin1 (lipin 1)
- lpin2 (lipin 2)
- lpin3 (lipin 3)
- mtcl2 (microtubule crosslinking factor 2)
- nr4a1 (nuclear receptor subfamily 4 group A member 1)
- nr4a3 (nuclear receptor subfamily 4 group A member 3)
- pck1 (phosphoenolpyruvate carboxykinase 1)
- pck2 (phosphoenolpyruvate carboxykinase 2 (mitochondrial))
- pdk4 (pyruvate dehydrogenase kinase 4)
- pdpk1 (3-phosphoinositide dependent protein kinase 1)
- pik3r1 (phosphoinositide-3-kinase regulatory subunit 1)
- pik3r2 (phosphoinositide-3-kinase regulatory subunit 2)
- pik3r3 (phosphoinositide-3-kinase regulatory subunit 3)
- pklr (pyruvate kinase L/R)
- pkm (pyruvate kinase M1/2)
- rara (retinoic acid receptor alpha)
- rarb (retinoic acid receptor beta)
- rarg (retinoic acid receptor gamma)
- rps6kb1 (ribosomal protein S6 kinase B1)
- slc39a14 (solute carrier family 39 (zinc transporter), member 14)
- socs7 (suppressor of cytokine signaling 7)
- stat3 (signal transducer and activator of transcription 3 gene 1)
- stat3.2 (signal transducer and activator of transcription 3, gene 2)
- stat5b (signal transducer and activator of transcription 5B)
- stat6 (signal transducer and activator of transcription 6)
- stxbp4 (syntaxin binding protein 4)
- syap1 (synapse associated protein 1)
- tbc1d4 (TBC1 domain family member 4)
- trarg1 (trafficking regulator of GLUT4 (SLC2A4) 1)
- tyk2 (tyrosine kinase 2)
